parallel fiber to Purkinje cell synapse
Macaca mulatta, Gene Ontology annotations

An excitatory synapse formed by the parallel fibers of granule cells synapsing onto the dendrites of Purkinje cells.

Identifier: GO:0098688
Parent terms: is a excitatory synapse
Aspect: cellular component
Evidence codes: IEA electronic annotation

Genes annotated directly: is active in, IEA (18):
- CALB2 (calbindin 2)
- GRID2IP (Grid2 interacting protein)
- CBLN1 (cerebellin 1 precursor)
- SUSD4 (sushi domain containing 4)
- GRID2 (glutamate ionotropic receptor delta type subunit 2)
- CADPS2 (calcium dependent secretion activator 2)
- SPTBN2 (spectrin beta, non-erythrocytic 2)
- GNB5 (G protein subunit beta 5)
- KCNJ9 (potassium inwardly rectifying channel subfamily J member 9)
- MGLL (monoglyceride lipase)
- CADM3 (cell adhesion molecule 3)
- PPFIA4 (PTPRF interacting protein alpha 4)
- KCNJ3 (potassium inwardly rectifying channel subfamily J member 3)
- GNAO1 (G protein subunit alpha o1)
- CNTN6 (contactin 6)
- PPP3R1 (protein phosphatase 3 regulatory subunit B, alpha)
- PLCB4 (phospholipase C beta 4)
- CBLN3 (cerebellin 3 precursor)
